Organism: Homo sapiens
Source: ChEA3 tissue library, lung
Content: genes co-expressed with the factor in samples of this tissue

Co-expressed genes (300):
KIR3DX1, TBC1D32, SLCO1A2, ZNF793, AC008072.1, KCNB1, ASPA, C4orf36, MAB21L3, GYG2P1, CYB5R5, RP11-308D16.2, MCF2L2, EYS, SPINK9, ZNF519, CCDC122, ANKLE1, XKR9, RP11-307A17.2, KCNV1, LRRTM4, CCDC169, RP11-74M13.4, CFAP92,
PACRGL, INO80C, C4BPB, HERC2P8, ABHD12B, EFCAB3, HTRA4, SLC22A25, HERC2P5, RGMA, SHC4, RDH16, TPH2, CTD-2554C21.2, PCDHA4, MYLK3, PGM5P2, GADL1, AP002962.1, MGAT4C, GSG1, TTC7B, LINC02898, FAM221A, ZNF788P,
ZNF670-ZNF695, PDE6A, ACSM2A, HTN1, UTS2B, GLIPR1L2, IGFL4, NXNL2, ZC3H11D, CRYBB2P1, PATE4, EPPIN, RP11-10O17.1, MTRFR, POTEC, RP5-1000K24.2, ZNF471, TECRL, RP1-76C18.1, L2HGDH, RP11-402K9.1, ACOT11, CFAP69, TMEM212, REXO1L1P,
DPY19L2P2, ASTN2, ASB3, MROH7, TMEM182, WTIP, ADAMTSL3, LDHAL6CP, ORC4, FAM228B, SHISA9, RP11-526A4.1, FSIP2, CCDC30, CYP46A1, RP11-153M7.3, CYP2E1, UNC80, REDIC1, OR4A14P, A1BG, KPNA5, SULT1B1, FAM135B, AL023806.1,
NIBAN3, ERVW-1, SERPINA10, KIAA1328, ZKSCAN3, OPRD1, ANKRD20A8P, LCLAT1, TRIM73, GRIN2B, RP11-536C10.3, OPHN1, FAM47E, CDH8, ZSCAN30, ZNF493, NANOG, DYNAP, TBC1D8B, MPPED2, ABCA9, OPRM1, CCDC125, METTL21A, FBXO15,
RPS6KA5, CECR7, HTN3, CYB5R4, HELB, SLC35E3, KIAA2012, ALG11, CES3, AC073333.1, RP11-192H23.4, BBS5, C15orf40, LPA, CYSLTR1, ZDHHC15, TCAF2, ANKRD20A3P, ADH4, SCART1, CHP2, CA5A, RPL3L, TCTN1, SLC14A2,
AC008565.1, ATP9B, HERC2P4, TEX9, CYP3A5, ZBTB8B, MIPOL1, RP11-47I22.4, RP5-1063M23.3, SPC25, RP11-9J18.1, SPATA6L, XKR4, DUX4L26, KLHL33, DNM1P46, RASEF, TPTE2P2, MYO15A, SRD5A1, ACSM2B, C2orf81, STK33, CPN2, PGBD2,
ATP10B, GNRHR2, NEGR1, MED9, NOS1, ZNF506, FAM241A, FGF13, CTC-281F24.3, NPFFR1, RP1L1, FAR2P1, APOL4, HHLA1, PUS7L, CFAP97D1, CACNB4, SPTLC3, ATXN3, CT476828.20, RP11-484L7.2, UGT8, POTEI, MYORG, FOXD4L5,
CT476828.21, CT476828.5, PARP15, HLA-L, CAPS2, ZNF562, INTU, CLN5, CEP43, RGSL1, BLOC1S6, AC004813.1, ZNF37BP, WDPCP, RP11-646I6.3, EFCAB6, SKINT1L, CCDC144A, FRK, TMEM45A, TTC34, DELEC1, LRTM3, KIF6, ZNF665,
STK3, USH2A, CFAP54, KATNAL2, DNAH8, NEDD4, DUX4L19, SLC13A5, ABCC9, RAD51D, TBC1D29P, NOPCHAP1, GTF2IP13, GALR1, FRRS1L, SULT1C5P, OR7E94P, ZNF429, ZNF445, RP11-749H20.3, TCP10L3, TCF23, OR11A1, PKD1L2, SLC38A9,
SPP2, RP11-203I2.2, RP11-226E21.4, ZNF568, ZNF382, ZNF667, ODF2L, TOGARAM2, SYCP1, FAM153B, FTO, MTO1, TPTEP1, ANKRD30BP2, CCDC148, RP11-726G1.1, C12orf60, NAPG, ADCY2, CDC27P1, YAF2, NME7, COL28A1, GABRG3, TMC2,
AKR1B15, RP1-274L7.4, AC009299.4, RPAP2, KCNK6, HSD17B2, SLC27A5, TAF8, FERRY3, USP17L11, C2CD3, ZNF19, USP33, CCDC90B, SLC22A20P, ADAM32, SLC2A5, GOLGA8F, IGHVII-30-43, RP11-169L17.3, ZNF480, NQO2, SFXN2, SCD5, GSTO2

Transcription factor: CTCFL (CCCTC-binding factor like)
